Relations of Homo sapiens CPLANE2 in curated interaction databases, through Pathway Commons

CPLANE2 interacts with CDC37 (BioGRID) [PMID 26186194]; FUZ (IntAct/BioGRID/HPRD) [PMID 16189514, 26186194, 28514442, 32296183, 33961781]; HSPA2 (BioGRID) [PMID 33961781]; HSPA6 (BioGRID) [PMID 33961781]; HSPA8 (BioGRID) [PMID 33961781]; IMPDH2 (IntAct/BioGRID) [PMID 25416956, 32296183]; INTU (IntAct/BioGRID) [PMID 26186194, 28514442, 33961781]; MSLN (IntAct/BioGRID) [PMID 21988832]; PKP1 (BioGRID) [PMID 26186194, 33961781]; RND3 (IntAct/BioGRID) [PMID 32296183]; TMEM14C (IntAct/BioGRID) [PMID 21988832].